microRNA set: positive regulation of saliva secretion (GO:0046878)
Species: Mus musculus
Database: miEAA, GO Annotations indirect mature

microRNAs (14):
mmu-miR-1187, mmu-miR-129-5p, mmu-miR-133a-3p, mmu-miR-3062-5p, mmu-miR-30e-5p, mmu-miR-466a-5p, mmu-miR-466d-5p, mmu-miR-466e-5p, mmu-miR-466i-5p, mmu-miR-466k, mmu-miR-466l-5p, mmu-miR-466p-5p, mmu-miR-499-5p, mmu-miR-511-5p
